Organism: Mus musculus
Source: Alliance of Genome Resources disease annotations
Evidence codes: IEA electronic annotation; TAS traceable author statement

Associated genes (1):
- Col11a2 (collagen, type XI, alpha 2): implicated, TAS (Col11a2<tm1Mne>) PMID:11668593 | implicated via orthology, IEA based on COL11A2 (Hsa)

Disease: otospondylomegaepiphyseal dysplasia, autosomal recessive
An osteochondrodysplasia that results from mutations autosomal recessive inheritance of mutations in the COL11A2 gene which results in enlargement of the located in epiphysis in located in hand and located in foot, distinct facial features, platyspondyly and hearing loss.
Identifier: DOID:0080026
Synonyms: chondrodystrophy with sensorineural deafness; Insley-Astley syndrome; mega-epiphyseal dwarfism; megaepiphyseal dwarfism; Nance Insley syndrome; Nance-Sweeney chondrodysplasia
Parent terms: is a autosomal recessive disease; is a sensorineural hearing loss; is a osteochondrodysplasia; is a Dwarfism
